GO term: negative regulation of nuclear receptor-mediated glucocorticoid signaling pathway
Species: Bos taurus
Database: Gene Ontology annotations
Description: Any process that stops, prevents or reduces the frequency, rate or extent of nuclear receptor-mediated glucocorticoid signaling pathway.
Identifier: GO:2000323
Synonyms: negative regulation of glucocorticoid receptor signaling pathway; negative regulation of glucocorticoid receptor signalling pathway
Parent terms: is a negative regulation of intracellular steroid hormone receptor signaling pathway; is a regulation of nuclear receptor-mediated glucocorticoid signaling pathway
Regulates: negatively regulates nuclear receptor-mediated glucocorticoid signaling pathway
Aspect: biological process
Evidence codes: IEA electronic annotation

Genes annotated directly: involved in, IEA (4):
CLOCK, CRY1, PER1, CRY2
